microRNA set: Alcoholism
Species: Homo sapiens
Database: miEAA, KEGG mature

microRNAs (1595):
hsa-miR-377-5p, hsa-miR-340-5p, hsa-miR-6847-3p, hsa-miR-1285-5p, hsa-miR-6815-5p, hsa-miR-548g-3p, hsa-miR-4451, hsa-miR-378a-3p, hsa-miR-7160-3p, hsa-miR-6745, hsa-miR-548e-3p, hsa-miR-642a-3p, hsa-miR-579-3p, hsa-miR-4782-5p, hsa-miR-5195-5p, hsa-miR-6838-5p, hsa-miR-29c-3p, hsa-miR-4295, hsa-miR-6754-5p, hsa-miR-513c-3p, hsa-miR-4483, hsa-miR-889-3p, hsa-miR-328-3p, hsa-miR-92a-2-5p, hsa-miR-6780a-3p,
hsa-miR-3691-3p, hsa-miR-6856-5p, hsa-miR-142-5p, hsa-miR-433-5p, hsa-miR-548ay-3p, hsa-miR-196b-5p, hsa-miR-3934-5p, hsa-miR-581, hsa-miR-6771-5p, hsa-miR-199a-5p, hsa-miR-513a-5p, hsa-miR-544b, hsa-miR-1-3p, hsa-miR-3613-3p, hsa-miR-6833-3p, hsa-miR-3614-3p, hsa-miR-6832-5p, hsa-miR-1915-5p, hsa-miR-487b-3p, hsa-miR-3158-5p, hsa-miR-98-5p, hsa-miR-4766-5p, hsa-miR-4312, hsa-miR-888-3p, hsa-miR-4789-5p,
hsa-miR-4676-3p, hsa-miR-4659a-3p, hsa-miR-122b-3p, hsa-miR-1226-5p, hsa-miR-5584-3p, hsa-miR-6835-3p, hsa-miR-4790-3p, hsa-miR-3609, hsa-miR-548ba, hsa-miR-3122, hsa-miR-4801, hsa-miR-619-3p, hsa-miR-1292-3p, hsa-miR-5680, hsa-miR-1303, hsa-miR-190b-5p, hsa-miR-4482-5p, hsa-miR-5684, hsa-miR-665, hsa-miR-19b-1-5p, hsa-miR-4646-3p, hsa-miR-6769b-5p, hsa-miR-583, hsa-miR-6794-3p, hsa-miR-3176,
hsa-miR-129-5p, hsa-miR-3149, hsa-miR-186-3p, hsa-miR-7157-5p, hsa-miR-215-3p, hsa-miR-145-5p, hsa-miR-552-5p, hsa-miR-2115-5p, hsa-miR-6760-5p, hsa-miR-4255, hsa-miR-6817-3p, hsa-miR-504-5p, hsa-miR-744-5p, hsa-miR-6740-3p, hsa-miR-4708-5p, hsa-miR-3156-3p, hsa-miR-301b-3p, hsa-miR-548g-5p, hsa-miR-331-5p, hsa-miR-3690, hsa-miR-4728-3p, hsa-miR-4304, hsa-miR-4463, hsa-miR-4279, hsa-miR-8081,
hsa-miR-3660, hsa-miR-1183, hsa-miR-759, hsa-miR-6715a-3p, hsa-miR-1252-3p, hsa-miR-6881-3p, hsa-miR-548b-5p, hsa-miR-3140-3p, hsa-miR-1207-5p, hsa-miR-7112-3p, hsa-miR-3714, hsa-miR-4539, hsa-miR-6796-3p, hsa-miR-4488, hsa-miR-548d-5p, hsa-miR-6743-5p, hsa-miR-4520-3p, hsa-miR-497-5p, hsa-miR-7853-5p, hsa-miR-4435, hsa-miR-6887-3p, hsa-miR-4742-3p, hsa-miR-4498, hsa-miR-330-3p, hsa-miR-20b-5p,
hsa-miR-4789-3p, hsa-miR-4703-3p, hsa-miR-627-3p, hsa-miR-6131, hsa-miR-6807-5p, hsa-miR-6756-3p, hsa-miR-185-3p, hsa-miR-526b-5p, hsa-miR-362-3p, hsa-miR-548at-3p, hsa-miR-5699-5p, hsa-miR-6736-3p, hsa-miR-4688, hsa-miR-6760-3p, hsa-miR-4540, hsa-miR-148b-3p, hsa-miR-18a-3p, hsa-miR-149-5p, hsa-miR-559, hsa-miR-1305, hsa-miR-3960, hsa-miR-5691, hsa-miR-615-5p, hsa-miR-6780b-5p, hsa-miR-4510,
hsa-miR-491-3p, hsa-miR-874-3p, hsa-miR-6733-5p, hsa-miR-1279, hsa-miR-1913, hsa-miR-7162-5p, hsa-miR-6885-3p, hsa-miR-518f-5p, hsa-miR-6773-3p, hsa-miR-320a-3p, hsa-miR-633, hsa-miR-4770, hsa-miR-571, hsa-miR-8074, hsa-miR-6777-5p, hsa-miR-6873-5p, hsa-miR-876-3p, hsa-miR-4503, hsa-miR-6800-3p, hsa-miR-5191, hsa-miR-6501-3p, hsa-miR-493-3p, hsa-miR-488-3p, hsa-miR-30e-5p, hsa-miR-877-3p,
hsa-miR-6870-5p, hsa-miR-3944-5p, hsa-miR-205-5p, hsa-miR-1295b-5p, hsa-miR-4667-5p, hsa-miR-5572, hsa-miR-6834-3p, hsa-miR-642b-5p, hsa-miR-296-3p, hsa-miR-885-5p, hsa-miR-2117, hsa-miR-3940-5p, hsa-miR-4531, hsa-miR-5190, hsa-miR-4778-5p, hsa-miR-7108-3p, hsa-miR-92a-3p, hsa-miR-363-5p, hsa-miR-34b-3p, hsa-miR-1178-3p, hsa-miR-580-5p, hsa-miR-3616-5p, hsa-miR-508-5p, hsa-miR-6893-5p, hsa-miR-19a-3p,
hsa-miR-1301-3p, hsa-miR-548am-5p, hsa-miR-323b-3p, hsa-miR-4286, hsa-miR-3064-3p, hsa-miR-7845-5p, hsa-miR-943, hsa-miR-582-5p, hsa-miR-4700-5p, hsa-miR-891a-5p, hsa-miR-365a-5p, hsa-miR-6862-5p, hsa-miR-518a-5p, hsa-miR-384, hsa-miR-548h-5p, hsa-miR-99b-5p, hsa-miR-6738-3p, hsa-miR-1185-2-3p, hsa-miR-139-5p, hsa-miR-196a-3p, hsa-miR-1296-3p, hsa-miR-382-3p, hsa-miR-520b-3p, hsa-miR-499a-5p, hsa-miR-4675,
hsa-miR-5582-3p, hsa-miR-28-5p, hsa-miR-5683, hsa-miR-5087, hsa-miR-576-5p, hsa-miR-6502-3p, hsa-let-7c-3p, hsa-miR-6798-5p, hsa-miR-1251-3p, hsa-miR-876-5p, hsa-miR-516b-5p, hsa-miR-6130, hsa-miR-6766-5p, hsa-miR-4260, hsa-miR-4713-3p, hsa-miR-942-5p, hsa-miR-6763-5p, hsa-miR-122b-5p, hsa-miR-6737-3p, hsa-miR-363-3p, hsa-miR-4643, hsa-miR-1976, hsa-miR-5011-5p, hsa-miR-642a-5p, hsa-miR-1205,
hsa-miR-6764-5p, hsa-miR-6737-5p, hsa-miR-2909, hsa-miR-548ai, hsa-miR-6720-5p, hsa-miR-4282, hsa-miR-7977, hsa-miR-147a, hsa-miR-519c-5p, hsa-miR-1324, hsa-miR-147b-3p, hsa-miR-342-3p, hsa-miR-520a-5p, hsa-miR-4513, hsa-miR-520g-5p, hsa-miR-4769-5p, hsa-miR-587, hsa-miR-1910-3p, hsa-miR-6869-5p, hsa-miR-4303, hsa-miR-4292, hsa-miR-6810-5p, hsa-miR-4738-5p, hsa-miR-5581-5p, hsa-miR-181d-5p,
hsa-miR-1343-5p, hsa-miR-3162-3p, hsa-miR-541-5p, hsa-miR-675-5p, hsa-miR-30b-5p, hsa-miR-548aq-5p, hsa-miR-302e, hsa-miR-3935, hsa-miR-5589-3p, hsa-miR-302c-5p, hsa-miR-5698, hsa-miR-376c-3p, hsa-miR-31-5p, hsa-miR-4284, hsa-miR-6849-3p, hsa-miR-5009-5p, hsa-miR-208a-3p, hsa-miR-5100, hsa-miR-126-3p, hsa-miR-4468, hsa-miR-204-3p, hsa-miR-3619-3p, hsa-miR-4781-5p, hsa-miR-676-5p, hsa-miR-4715-5p,
hsa-miR-374c-5p, hsa-miR-5690, hsa-miR-153-5p, hsa-miR-6812-5p, hsa-miR-892c-3p, hsa-let-7b-5p, hsa-miR-6503-5p, hsa-miR-4530, hsa-miR-1185-5p, hsa-miR-589-3p, hsa-miR-6895-3p, hsa-miR-142-3p, hsa-miR-6753-3p, hsa-miR-3179, hsa-miR-6770-3p, hsa-miR-486-5p, hsa-miR-4719, hsa-miR-6758-3p, hsa-miR-4497, hsa-miR-6749-3p, hsa-miR-214-3p, hsa-miR-1244, hsa-miR-148a-5p, hsa-miR-574-5p, hsa-miR-505-5p,
hsa-miR-324-3p, hsa-miR-372-3p, hsa-miR-3671, hsa-miR-6086, hsa-miR-6772-5p, hsa-miR-301a-3p, hsa-miR-2276-3p, hsa-miR-4699-5p, hsa-miR-661, hsa-miR-1255b-5p, hsa-miR-3128, hsa-miR-6878-3p, hsa-miR-4746-5p, hsa-miR-4795-5p, hsa-miR-10b-5p, hsa-miR-1185-1-3p, hsa-miR-4314, hsa-miR-5197-3p, hsa-miR-1268a, hsa-miR-4650-5p, hsa-miR-302a-3p, hsa-miR-16-5p, hsa-miR-218-5p, hsa-miR-451b, hsa-miR-6866-3p,
hsa-miR-4756-3p, hsa-miR-548aq-3p, hsa-miR-4311, hsa-miR-4685-3p, hsa-miR-7849-3p, hsa-miR-575, hsa-miR-4695-5p, hsa-miR-222-3p, hsa-miR-190a-3p, hsa-miR-450b-5p, hsa-miR-466, hsa-miR-522-3p, hsa-miR-519a-3p, hsa-miR-6876-5p, hsa-miR-7157-3p, hsa-miR-4735-3p, hsa-miR-562, hsa-miR-369-3p, hsa-miR-590-5p, hsa-miR-208b-3p, hsa-miR-4726-3p, hsa-miR-4430, hsa-miR-8063, hsa-miR-6804-5p, hsa-miR-5194,
hsa-miR-6891-5p, hsa-miR-6504-3p, hsa-miR-1252-5p, hsa-miR-3127-5p, hsa-miR-1260a, hsa-miR-485-5p, hsa-miR-548d-3p, hsa-miR-4502, hsa-miR-659-3p, hsa-miR-4327, hsa-miR-644a, hsa-miR-613, hsa-miR-556-5p, hsa-miR-2277-3p, hsa-miR-211-5p, hsa-miR-5697, hsa-miR-3691-5p, hsa-miR-27b-3p, hsa-miR-513b-3p, hsa-miR-9-3p, hsa-miR-4731-5p, hsa-miR-320c, hsa-miR-21-3p, hsa-miR-3654, hsa-miR-4762-3p,
hsa-miR-377-3p, hsa-miR-6882-3p, hsa-miR-490-3p, hsa-miR-6075, hsa-miR-6832-3p, hsa-miR-8072, hsa-miR-663a, hsa-miR-4753-5p, hsa-miR-6758-5p, hsa-miR-548ad-5p, hsa-miR-6729-5p, hsa-miR-767-3p, hsa-miR-3130-5p, hsa-miR-23a-3p, hsa-miR-5692c, hsa-miR-944, hsa-miR-4710, hsa-miR-4776-3p, hsa-miR-6741-5p, hsa-miR-3157-3p, hsa-miR-718, hsa-miR-4713-5p, hsa-miR-200c-3p, hsa-miR-297, hsa-miR-212-3p,
hsa-miR-656-5p, hsa-miR-223-5p, hsa-miR-4251, hsa-miR-1233-3p, hsa-miR-760, hsa-miR-3161, hsa-miR-3138, hsa-miR-3148, hsa-miR-502-5p, hsa-miR-6809-3p, hsa-miR-4772-3p, hsa-miR-526a-5p, hsa-miR-548as-5p, hsa-miR-186-5p, hsa-miR-4691-5p, hsa-miR-7109-3p, hsa-miR-210-3p, hsa-miR-676-3p, hsa-miR-4477b, hsa-miR-887-5p, hsa-miR-548k, hsa-miR-6828-5p, hsa-miR-222-5p, hsa-miR-650, hsa-miR-6756-5p,
hsa-miR-193a-3p, hsa-miR-4775, hsa-miR-6864-3p, hsa-miR-196a-5p, hsa-miR-6819-3p, hsa-miR-3190-3p, hsa-miR-8058, hsa-miR-6789-5p, hsa-miR-892c-5p, hsa-miR-219a-1-3p, hsa-miR-17-5p, hsa-miR-656-3p, hsa-miR-5692a, hsa-miR-595, hsa-miR-4751, hsa-miR-4310, hsa-miR-1247-3p, hsa-miR-6787-5p, hsa-miR-1288-5p, hsa-miR-3929, hsa-miR-3129-5p, hsa-miR-671-5p, hsa-miR-4524b-3p, hsa-miR-202-3p, hsa-miR-6765-5p,
hsa-miR-4672, hsa-miR-4330, hsa-let-7d-5p, hsa-miR-3679-3p, hsa-miR-5696, hsa-miR-522-5p, hsa-miR-548ay-5p, hsa-miR-411-3p, hsa-miR-3123, hsa-miR-4692, hsa-miR-3662, hsa-miR-568, hsa-miR-548ae-5p, hsa-miR-197-3p, hsa-miR-4651, hsa-miR-6811-3p, hsa-miR-3153, hsa-miR-4274, hsa-miR-1208, hsa-let-7a-5p, hsa-miR-6839-3p, hsa-miR-449b-3p, hsa-miR-520e-3p, hsa-miR-382-5p, hsa-miR-140-5p,
hsa-miR-891a-3p, hsa-miR-3913-5p, hsa-miR-6841-3p, hsa-miR-4755-3p, hsa-miR-338-3p, hsa-miR-4324, hsa-miR-149-3p, hsa-miR-3941, hsa-miR-6743-3p, hsa-miR-4323, hsa-miR-519b-5p, hsa-miR-4749-3p, hsa-miR-8057, hsa-miR-6755-5p, hsa-miR-4441, hsa-miR-6875-5p, hsa-miR-3685, hsa-miR-4519, hsa-miR-641, hsa-miR-548am-3p, hsa-miR-3180, hsa-miR-564, hsa-miR-1293, hsa-miR-1269a, hsa-miR-4796-3p,
hsa-miR-520f-5p, hsa-miR-6513-5p, hsa-miR-4768-5p, hsa-miR-4676-5p, hsa-miR-454-5p, hsa-miR-3689a-3p, hsa-let-7a-2-3p, hsa-miR-1321, hsa-miR-4660, hsa-miR-34a-5p, hsa-miR-7850-5p, hsa-miR-103a-3p, hsa-miR-30a-3p, hsa-miR-5192, hsa-miR-1200, hsa-miR-6792-3p, hsa-miR-137-3p, hsa-miR-216a-3p, hsa-miR-203a-3p, hsa-miR-607, hsa-miR-7847-3p, hsa-miR-638, hsa-miR-6883-5p, hsa-miR-302c-3p, hsa-miR-4325,
hsa-miR-519a-5p, hsa-miR-4761-3p, hsa-miR-1273h-5p, hsa-miR-3175, hsa-miR-1270, hsa-miR-1227-3p, hsa-miR-7160-5p, hsa-miR-4263, hsa-miR-4728-5p, hsa-miR-106b-5p, hsa-miR-200a-3p, hsa-miR-1266-5p, hsa-miR-1268b, hsa-miR-3614-5p, hsa-miR-4725-5p, hsa-miR-1827, hsa-miR-4666b, hsa-miR-4776-5p, hsa-miR-515-5p, hsa-miR-6759-5p, hsa-miR-6825-5p, hsa-miR-1261, hsa-miR-6793-5p, hsa-miR-6073, hsa-miR-624-5p,
hsa-miR-542-3p, hsa-miR-4277, hsa-miR-3973, hsa-miR-519b-3p, hsa-miR-6842-5p, hsa-miR-3194-3p, hsa-miR-6794-5p, hsa-miR-512-5p, hsa-miR-563, hsa-miR-766-3p, hsa-miR-4659b-3p, hsa-miR-548j-3p, hsa-miR-3915, hsa-miR-145-3p, hsa-miR-181b-3p, hsa-miR-6716-5p, hsa-miR-4266, hsa-miR-3529-3p, hsa-miR-5006-5p, hsa-miR-16-1-3p, hsa-miR-3688-5p, hsa-miR-3165, hsa-miR-873-5p, hsa-miR-664b-3p, hsa-miR-4762-5p,
hsa-miR-532-3p, hsa-miR-6795-5p, hsa-miR-208a-5p, hsa-miR-548au-5p, hsa-miR-4644, hsa-miR-130b-3p, hsa-miR-374c-3p, hsa-miR-4799-5p, hsa-miR-6845-3p, hsa-miR-192-3p, hsa-miR-4267, hsa-miR-4662a-3p, hsa-miR-8087, hsa-miR-5003-3p, hsa-miR-548ag, hsa-miR-6508-5p, hsa-miR-1225-5p, hsa-miR-454-3p, hsa-miR-1915-3p, hsa-miR-4433a-3p, hsa-miR-99a-5p, hsa-miR-6822-3p, hsa-miR-5693, hsa-miR-3198, hsa-miR-484,
hsa-miR-32-5p, hsa-miR-3169, hsa-miR-8077, hsa-miR-668-3p, hsa-miR-4534, hsa-miR-6777-3p, hsa-miR-500a-5p, hsa-miR-6858-3p, hsa-miR-548ac, hsa-miR-629-5p, hsa-miR-4449, hsa-miR-548bb-5p, hsa-miR-4639-5p, hsa-miR-4693-3p, hsa-let-7g-5p, hsa-miR-3167, hsa-miR-6752-5p, hsa-miR-2861, hsa-miR-106a-3p, hsa-miR-570-3p, hsa-miR-4697-5p, hsa-miR-3665, hsa-miR-375-3p, hsa-miR-4433b-5p, hsa-miR-7111-3p,
hsa-miR-4653-5p, hsa-miR-6776-3p, hsa-miR-877-5p, hsa-miR-106a-5p, hsa-miR-6894-5p, hsa-miR-4797-3p, hsa-miR-4668-3p, hsa-miR-4694-5p, hsa-miR-328-5p, hsa-miR-3649, hsa-miR-4501, hsa-miR-96-5p, hsa-miR-26b-5p, hsa-let-7a-3p, hsa-miR-29b-1-5p, hsa-miR-4494, hsa-miR-210-5p, hsa-miR-939-5p, hsa-miR-3937, hsa-miR-520h, hsa-miR-6089, hsa-miR-544a, hsa-miR-6778-3p, hsa-miR-670-3p, hsa-miR-423-3p,
hsa-miR-6877-3p, hsa-miR-4695-3p, hsa-miR-3667-3p, hsa-miR-3914, hsa-miR-5196-3p, hsa-miR-6888-3p, hsa-miR-4525, hsa-miR-4793-3p, hsa-miR-3121-3p, hsa-miR-1277-5p, hsa-miR-212-5p, hsa-miR-4306, hsa-miR-4725-3p, hsa-miR-15a-5p, hsa-miR-6855-3p, hsa-miR-5584-5p, hsa-miR-1224-5p, hsa-miR-548j-5p, hsa-miR-2467-3p, hsa-miR-512-3p, hsa-miR-196b-3p, hsa-miR-1228-5p, hsa-miR-5006-3p, hsa-miR-623, hsa-miR-1304-5p,
hsa-miR-1908-3p, hsa-miR-105-5p, hsa-miR-5007-5p, hsa-miR-510-5p, hsa-miR-199a-3p, hsa-miR-7111-5p, hsa-miR-4753-3p, hsa-miR-890, hsa-miR-548y, hsa-miR-6782-3p, hsa-miR-501-5p, hsa-miR-4777-5p, hsa-miR-4658, hsa-miR-4652-3p, hsa-miR-628-5p, hsa-miR-4722-5p, hsa-miR-1180-3p, hsa-miR-6827-3p, hsa-miR-7114-5p, hsa-miR-6125, hsa-miR-6872-3p, hsa-miR-411-5p, hsa-miR-4749-5p, hsa-miR-7113-5p, hsa-miR-6133,
hsa-miR-548b-3p, hsa-miR-8080, hsa-miR-221-3p, hsa-miR-133b, hsa-miR-585-3p, hsa-miR-3166, hsa-miR-519e-5p, hsa-miR-23b-5p, hsa-miR-215-5p, hsa-miR-6869-3p, hsa-miR-6744-3p, hsa-miR-1912-3p, hsa-miR-2392, hsa-miR-299-3p, hsa-miR-3152-3p, hsa-miR-421, hsa-miR-3173-3p, hsa-miR-7110-5p, hsa-miR-374a-5p, hsa-miR-4635, hsa-miR-6819-5p, hsa-miR-3120-3p, hsa-miR-135b-3p, hsa-miR-4698, hsa-miR-1287-5p,
hsa-miR-507, hsa-miR-3912-5p, hsa-miR-1243, hsa-miR-141-5p, hsa-miR-4264, hsa-miR-548i, hsa-miR-892b, hsa-miR-296-5p, hsa-miR-6734-5p, hsa-miR-2355-5p, hsa-miR-367-3p, hsa-miR-4665-5p, hsa-miR-3150a-3p, hsa-miR-371a-5p, hsa-miR-6757-3p, hsa-miR-3150b-3p, hsa-miR-6834-5p, hsa-miR-154-5p, hsa-miR-6507-5p, hsa-miR-659-5p, hsa-miR-3606-3p, hsa-miR-3133, hsa-miR-8073, hsa-miR-6785-5p, hsa-miR-3184-5p,
hsa-miR-1909-3p, hsa-miR-495-5p, hsa-miR-4649-5p, hsa-miR-4493, hsa-miR-1229-3p, hsa-miR-629-3p, hsa-miR-4706, hsa-miR-6888-5p, hsa-miR-548ak, hsa-miR-3682-5p, hsa-miR-3666, hsa-miR-6124, hsa-miR-4659b-5p, hsa-miR-29a-3p, hsa-miR-188-3p, hsa-miR-4757-5p, hsa-miR-4281, hsa-miR-92b-3p, hsa-miR-4487, hsa-miR-499b-5p, hsa-miR-99b-3p, hsa-miR-6768-5p, hsa-miR-127-3p, hsa-miR-1179, hsa-miR-548w,
hsa-miR-1289, hsa-miR-548n, hsa-miR-891b, hsa-miR-4691-3p, hsa-miR-29b-3p, hsa-miR-5003-5p, hsa-miR-1193, hsa-miR-3180-5p, hsa-miR-548av-3p, hsa-miR-144-3p, hsa-miR-6808-5p, hsa-miR-486-3p, hsa-miR-620, hsa-miR-6165, hsa-miR-516a-3p, hsa-miR-567, hsa-miR-374b-5p, hsa-miR-6880-3p, hsa-miR-545-5p, hsa-miR-4723-5p, hsa-miR-548aa, hsa-miR-548m, hsa-miR-874-5p, hsa-miR-605-3p, hsa-miR-4663,
hsa-miR-2113, hsa-miR-219b-3p, hsa-miR-3127-3p, hsa-miR-9-5p, hsa-miR-7109-5p, hsa-miR-134-5p, hsa-miR-651-3p, hsa-miR-3145-5p, hsa-miR-6871-3p, hsa-miR-548aj-5p, hsa-miR-431-5p, hsa-miR-1275, hsa-miR-3681-3p, hsa-miR-7161-5p, hsa-miR-2116-3p, hsa-let-7f-1-3p, hsa-miR-6870-3p, hsa-miR-425-5p, hsa-miR-4514, hsa-miR-6514-3p, hsa-miR-3065-3p, hsa-miR-3659, hsa-miR-6779-5p, hsa-miR-4733-3p, hsa-miR-5585-3p,
hsa-miR-4773, hsa-miR-1304-3p, hsa-miR-3606-5p, hsa-miR-101-3p, hsa-miR-4485-5p, hsa-miR-6882-5p, hsa-miR-378a-5p, hsa-miR-6889-5p, hsa-miR-1468-3p, hsa-miR-3159, hsa-miR-6802-5p, hsa-miR-4447, hsa-miR-221-5p, hsa-miR-4512, hsa-miR-4793-5p, hsa-miR-493-5p, hsa-miR-642b-3p, hsa-miR-491-5p, hsa-miR-6791-3p, hsa-miR-1228-3p, hsa-miR-7855-5p, hsa-miR-504-3p, hsa-miR-22-5p, hsa-miR-30c-2-3p, hsa-let-7f-2-3p,
hsa-miR-764, hsa-miR-4254, hsa-miR-1292-5p, hsa-miR-8485, hsa-miR-3154, hsa-miR-92a-1-5p, hsa-miR-6831-5p, hsa-miR-3686, hsa-miR-545-3p, hsa-miR-148a-3p, hsa-miR-1470, hsa-miR-603, hsa-miR-1229-5p, hsa-miR-3907, hsa-miR-4455, hsa-miR-4535, hsa-miR-616-5p, hsa-miR-6894-3p, hsa-miR-4699-3p, hsa-miR-2682-5p, hsa-miR-224-5p, hsa-miR-3921, hsa-miR-548c-3p, hsa-miR-181b-2-3p, hsa-miR-23b-3p,
hsa-miR-449a, hsa-miR-4784, hsa-miR-520d-3p, hsa-miR-4755-5p, hsa-miR-548h-3p, hsa-miR-6499-3p, hsa-miR-1914-3p, hsa-miR-125b-5p, hsa-miR-769-3p, hsa-miR-4524a-3p, hsa-miR-652-3p, hsa-miR-4481, hsa-miR-130a-5p, hsa-miR-330-5p, hsa-miR-618, hsa-miR-6806-5p, hsa-miR-6883-3p, hsa-miR-875-3p, hsa-miR-6788-5p, hsa-miR-6088, hsa-miR-1281, hsa-miR-6759-3p, hsa-miR-6085, hsa-miR-518d-5p, hsa-miR-7976,
hsa-miR-6128, hsa-miR-498-5p, hsa-miR-7856-5p, hsa-miR-124-5p, hsa-miR-6855-5p, hsa-miR-5700, hsa-miR-3612, hsa-miR-18a-5p, hsa-miR-586, hsa-miR-4329, hsa-miR-7113-3p, hsa-miR-449c-5p, hsa-miR-4722-3p, hsa-miR-6859-5p, hsa-miR-3184-3p, hsa-miR-4476, hsa-miR-6731-5p, hsa-miR-33b-5p, hsa-miR-6846-5p, hsa-miR-143-3p, hsa-miR-5187-5p, hsa-miR-4707-3p, hsa-miR-5590-5p, hsa-miR-5000-5p, hsa-miR-5587-5p,
hsa-miR-216a-5p, hsa-miR-30c-1-3p, hsa-miR-302b-3p, hsa-miR-589-5p, hsa-miR-6854-5p, hsa-miR-361-3p, hsa-miR-5010-3p, hsa-miR-218-2-3p, hsa-miR-8054, hsa-miR-6805-3p, hsa-miR-4495, hsa-miR-216b-3p, hsa-miR-4723-3p, hsa-miR-5682, hsa-miR-218-1-3p, hsa-miR-22-3p, hsa-miR-499b-3p, hsa-miR-6134, hsa-miR-2681-5p, hsa-miR-25-5p, hsa-miR-510-3p, hsa-miR-3196, hsa-miR-6781-5p, hsa-miR-4780, hsa-miR-202-5p,
hsa-miR-6844, hsa-miR-654-3p, hsa-miR-452-5p, hsa-miR-3155a, hsa-miR-4716-3p, hsa-miR-6739-5p, hsa-miR-3192-5p, hsa-miR-4433a-5p, hsa-miR-4536-5p, hsa-miR-4756-5p, hsa-miR-452-3p, hsa-miR-133a-3p, hsa-miR-6748-5p, hsa-miR-33a-5p, hsa-miR-526b-3p, hsa-miR-6797-5p, hsa-miR-379-3p, hsa-miR-124-3p, hsa-miR-3163, hsa-miR-597-5p, hsa-miR-5010-5p, hsa-miR-4778-3p, hsa-miR-380-3p, hsa-miR-4774-5p, hsa-miR-550b-2-5p,
hsa-miR-8067, hsa-miR-219b-5p, hsa-miR-622, hsa-miR-625-5p, hsa-miR-766-5p, hsa-miR-181c-5p, hsa-miR-24-3p, hsa-miR-191-5p, hsa-miR-593-5p, hsa-miR-6889-3p, hsa-miR-208b-5p, hsa-miR-376a-5p, hsa-miR-6829-3p, hsa-miR-8061, hsa-miR-487b-5p, hsa-miR-3692-3p, hsa-miR-8055, hsa-miR-3689c, hsa-miR-146a-5p, hsa-miR-483-5p, hsa-miR-6873-3p, hsa-miR-1226-3p, hsa-miR-619-5p, hsa-miR-6780b-3p, hsa-miR-4760-3p,
hsa-miR-3622b-3p, hsa-miR-206, hsa-miR-6510-3p, hsa-miR-6769b-3p, hsa-miR-6765-3p, hsa-miR-3622a-3p, hsa-miR-3652, hsa-miR-409-5p, hsa-miR-200b-3p, hsa-miR-5089-3p, hsa-miR-6890-3p, hsa-miR-23a-5p, hsa-miR-29a-5p, hsa-miR-525-5p, hsa-miR-326, hsa-miR-152-3p, hsa-miR-3134, hsa-miR-4469, hsa-miR-150-5p, hsa-miR-541-3p, hsa-miR-6728-5p, hsa-miR-448, hsa-miR-100-3p, hsa-miR-3160-3p, hsa-miR-6884-5p,
hsa-miR-1262, hsa-miR-4259, hsa-miR-6751-3p, hsa-miR-342-5p, hsa-miR-7973, hsa-miR-4472, hsa-miR-6816-3p, hsa-miR-6813-5p, hsa-miR-548z, hsa-miR-5571-5p, hsa-miR-1276, hsa-miR-1203, hsa-miR-550a-3p, hsa-miR-143-5p, hsa-miR-6515-5p, hsa-miR-5582-5p, hsa-miR-4741, hsa-miR-3925-5p, hsa-miR-185-5p, hsa-miR-548a-3p, hsa-miR-34a-3p, hsa-miR-548t-5p, hsa-miR-300, hsa-miR-6867-3p, hsa-miR-4696,
hsa-miR-548ap-3p, hsa-miR-3679-5p, hsa-miR-3909, hsa-miR-548ah-5p, hsa-miR-5787, hsa-miR-494-3p, hsa-miR-548u, hsa-miR-129-1-3p, hsa-miR-769-5p, hsa-miR-548ab, hsa-miR-1238-5p, hsa-miR-6836-3p, hsa-miR-100-5p, hsa-miR-6885-5p, hsa-miR-6789-3p, hsa-miR-548bb-3p, hsa-miR-132-3p, hsa-miR-182-5p, hsa-miR-4301, hsa-miR-5588-3p, hsa-miR-1257, hsa-miR-514a-5p, hsa-miR-4638-5p, hsa-miR-203a-5p, hsa-miR-3613-5p,
hsa-miR-183-5p, hsa-miR-6848-3p, hsa-miR-376a-3p, hsa-miR-1250-3p, hsa-miR-4747-3p, hsa-miR-8075, hsa-miR-154-3p, hsa-miR-6722-3p, hsa-miR-6808-3p, hsa-miR-331-3p, hsa-miR-33a-3p, hsa-miR-548a-5p, hsa-miR-519d-5p, hsa-miR-3180-3p, hsa-miR-5004-3p, hsa-miR-483-3p, hsa-miR-6799-5p, hsa-miR-1234-3p, hsa-miR-663b, hsa-miR-584-5p, hsa-miR-17-3p, hsa-miR-450b-3p, hsa-miR-6511a-5p, hsa-miR-5590-3p, hsa-miR-30e-3p,
hsa-miR-5692b, hsa-miR-6848-5p, hsa-miR-4763-5p, hsa-miR-519d-3p, hsa-miR-18b-3p, hsa-miR-450a-1-3p, hsa-miR-410-3p, hsa-miR-217-5p, hsa-miR-4271, hsa-miR-4428, hsa-miR-664a-3p, hsa-miR-519c-3p, hsa-miR-4724-5p, hsa-miR-4507, hsa-miR-3922-3p, hsa-let-7b-3p, hsa-miR-181a-5p, hsa-miR-4420, hsa-miR-302a-5p, hsa-miR-4252, hsa-miR-199b-3p, hsa-miR-4638-3p, hsa-miR-2110, hsa-miR-4533, hsa-miR-4689,
hsa-miR-3617-5p, hsa-miR-93-3p, hsa-miR-1291, hsa-miR-34c-5p, hsa-miR-320d, hsa-miR-8085, hsa-miR-7-5p, hsa-miR-1224-3p, hsa-miR-20a-3p, hsa-miR-4520-2-3p, hsa-let-7f-5p, hsa-miR-922, hsa-miR-6770-5p, hsa-miR-2054, hsa-miR-4779, hsa-miR-335-5p, hsa-miR-4686, hsa-miR-2467-5p, hsa-miR-598-3p, hsa-miR-557, hsa-miR-6732-5p, hsa-miR-592, hsa-let-7c-5p, hsa-miR-4647, hsa-miR-3136-5p,
hsa-miR-936, hsa-miR-5193, hsa-miR-4294, hsa-miR-6792-5p, hsa-miR-1199-3p, hsa-miR-1908-5p, hsa-miR-6077, hsa-miR-4684-5p, hsa-miR-6775-3p, hsa-miR-1-5p, hsa-miR-6783-5p, hsa-miR-5695, hsa-miR-10a-5p, hsa-miR-4768-3p, hsa-miR-451a, hsa-miR-4639-3p, hsa-miR-3185, hsa-miR-6852-3p, hsa-miR-576-3p, hsa-miR-129-2-3p, hsa-miR-648, hsa-miR-181a-2-3p, hsa-miR-4439, hsa-miR-3171, hsa-miR-424-5p,
hsa-miR-8078, hsa-miR-3155b, hsa-miR-657, hsa-miR-4632-3p, hsa-miR-5195-3p, hsa-miR-376b-3p, hsa-miR-3135b, hsa-miR-423-5p, hsa-miR-3918, hsa-miR-511-3p, hsa-miR-323a-3p, hsa-miR-5001-5p, hsa-miR-3605-5p, hsa-miR-324-5p, hsa-miR-432-5p, hsa-miR-7705, hsa-miR-660-3p, hsa-miR-6801-5p, hsa-miR-520c-3p, hsa-miR-6734-3p, hsa-miR-20a-5p, hsa-miR-4738-3p, hsa-miR-7851-3p, hsa-miR-3927-3p, hsa-miR-195-5p,
hsa-miR-520g-3p, hsa-miR-93-5p, hsa-miR-1307-3p, hsa-miR-139-3p, hsa-miR-125a-5p, hsa-miR-21-5p, hsa-miR-6853-5p, hsa-miR-3672, hsa-miR-3678-3p, hsa-miR-6831-3p, hsa-miR-146a-3p, hsa-miR-188-5p, hsa-miR-503-3p, hsa-miR-4642, hsa-miR-3688-3p, hsa-miR-5197-5p, hsa-miR-3157-5p, hsa-miR-6867-5p, hsa-miR-6887-5p, hsa-miR-585-5p, hsa-miR-1306-3p, hsa-miR-6127, hsa-miR-130b-5p, hsa-miR-7110-3p, hsa-miR-4649-3p,
hsa-miR-5580-3p, hsa-miR-7158-3p, hsa-miR-5004-5p, hsa-miR-4765, hsa-miR-552-3p, hsa-miR-1245b-3p, hsa-miR-1246, hsa-miR-6718-5p, hsa-miR-194-5p, hsa-miR-542-5p, hsa-miR-5001-3p, hsa-miR-605-5p, hsa-miR-6090, hsa-miR-6769a-5p, hsa-miR-345-3p, hsa-miR-1914-5p, hsa-miR-4458, hsa-miR-193b-3p, hsa-miR-1911-5p, hsa-miR-4496, hsa-miR-141-3p, hsa-miR-4709-3p, hsa-miR-518e-5p, hsa-miR-3680-3p, hsa-miR-10b-3p,
hsa-miR-2278, hsa-miR-6846-3p, hsa-miR-4711-5p, hsa-miR-4694-3p, hsa-miR-4280, hsa-miR-4729, hsa-miR-155-5p, hsa-miR-3126-5p, hsa-miR-211-3p, hsa-miR-3143, hsa-miR-548as-3p, hsa-miR-3922-5p, hsa-miR-6791-5p, hsa-miR-5189-3p, hsa-miR-4670-5p, hsa-miR-15b-5p, hsa-miR-3689b-3p, hsa-miR-4783-5p, hsa-miR-548e-5p, hsa-miR-4297, hsa-miR-548t-3p, hsa-miR-216b-5p, hsa-miR-6838-3p, hsa-miR-577, hsa-miR-19b-3p,
hsa-miR-3916, hsa-miR-27a-3p, hsa-miR-138-5p, hsa-miR-1245b-5p, hsa-miR-940, hsa-miR-30b-3p, hsa-miR-4659a-5p, hsa-miR-204-5p, hsa-miR-26a-5p, hsa-miR-1283, hsa-miR-6736-5p, hsa-miR-30c-5p, hsa-miR-496, hsa-miR-548f-5p, hsa-miR-7-1-3p, hsa-miR-3978, hsa-miR-548ap-5p, hsa-miR-8082, hsa-miR-652-5p, hsa-miR-6129, hsa-miR-523-5p, hsa-miR-6786-5p, hsa-miR-5008-3p, hsa-miR-192-5p, hsa-miR-1260b,
hsa-miR-4291, hsa-miR-372-5p, hsa-miR-487a-3p, hsa-miR-3658, hsa-miR-455-3p, hsa-miR-1238-3p, hsa-miR-103a-2-5p, hsa-miR-6727-3p, hsa-miR-4717-5p, hsa-miR-634, hsa-miR-6079, hsa-miR-8068, hsa-miR-490-5p, hsa-miR-6850-3p, hsa-miR-1265, hsa-miR-98-3p, hsa-miR-520f-3p, hsa-miR-505-3p, hsa-miR-570-5p, hsa-miR-3664-3p, hsa-miR-3927-5p, hsa-miR-2114-5p, hsa-miR-6858-5p, hsa-miR-487a-5p, hsa-miR-513c-5p,
hsa-miR-599, hsa-miR-6505-5p, hsa-miR-548c-5p, hsa-miR-128-3p, hsa-miR-2053, hsa-miR-548f-3p, hsa-miR-4733-5p, hsa-miR-27b-5p, hsa-miR-3616-3p, hsa-miR-578, hsa-miR-543, hsa-miR-107, hsa-miR-497-3p, hsa-miR-765, hsa-miR-6728-3p, hsa-miR-4257, hsa-miR-935, hsa-miR-4646-5p, hsa-miR-653-5p, hsa-miR-136-5p, hsa-miR-1255a, hsa-miR-4701-3p, hsa-miR-450a-2-3p, hsa-miR-6786-3p, hsa-miR-200c-5p,
hsa-miR-4786-3p, hsa-miR-1236-3p, hsa-miR-4450, hsa-miR-365a-3p, hsa-miR-2277-5p, hsa-miR-513b-5p, hsa-miR-4526, hsa-miR-29b-2-5p, hsa-miR-6824-5p, hsa-miR-4712-3p, hsa-miR-654-5p, hsa-miR-5706, hsa-miR-4739, hsa-miR-3065-5p, hsa-miR-4760-5p, hsa-miR-3141, hsa-miR-1199-5p, hsa-miR-608, hsa-miR-1290, hsa-miR-4287, hsa-miR-548ar-5p, hsa-miR-329-5p, hsa-miR-548ah-3p, hsa-miR-873-3p, hsa-miR-6816-5p,
hsa-let-7e-5p, hsa-miR-4426, hsa-miR-6868-3p, hsa-miR-3190-5p, hsa-miR-630, hsa-miR-3911, hsa-miR-4664-5p, hsa-miR-4453, hsa-miR-7515, hsa-miR-4438, hsa-miR-133a-5p, hsa-miR-527, hsa-miR-6851-3p, hsa-miR-1182, hsa-miR-340-3p, hsa-miR-6795-3p, hsa-miR-19b-2-5p, hsa-miR-6512-3p, hsa-miR-30d-5p, hsa-miR-6856-3p, hsa-miR-4518, hsa-miR-4662b, hsa-miR-758-5p, hsa-miR-4309, hsa-miR-5089-5p,
hsa-miR-3936, hsa-miR-371b-5p, hsa-miR-3650, hsa-miR-4478, hsa-miR-5586-3p, hsa-miR-3924, hsa-miR-5587-3p, hsa-miR-30d-3p, hsa-miR-190a-5p, hsa-miR-548az-3p, hsa-miR-214-5p, hsa-miR-3170, hsa-miR-6878-5p, hsa-miR-5196-5p, hsa-miR-3675-5p, hsa-miR-380-5p, hsa-miR-558, hsa-miR-4668-5p, hsa-miR-96-3p, hsa-miR-7107-5p, hsa-miR-4500, hsa-miR-938, hsa-miR-4261, hsa-miR-6833-5p, hsa-miR-4432,
hsa-miR-1910-5p, hsa-miR-203b-5p, hsa-miR-224-3p, hsa-miR-4745-5p, hsa-miR-1236-5p, hsa-miR-4769-3p, hsa-miR-548o-5p, hsa-miR-369-5p, hsa-miR-432-3p, hsa-miR-548l, hsa-miR-3934-3p, hsa-miR-4253, hsa-miR-4666a-3p, hsa-miR-573, hsa-miR-299-5p, hsa-let-7g-3p, hsa-miR-6747-5p, hsa-miR-30a-5p, hsa-miR-6790-5p, hsa-miR-636, hsa-miR-2355-3p, hsa-miR-373-3p, hsa-miR-520c-5p, hsa-miR-1269b, hsa-miR-4492,
hsa-miR-1249-5p, hsa-miR-6859-3p, hsa-miR-34b-5p, hsa-miR-4499, hsa-miR-6814-5p, hsa-miR-425-3p, hsa-miR-615-3p, hsa-miR-320b, hsa-miR-6516-5p, hsa-miR-7106-5p, hsa-miR-4467, hsa-miR-4671-3p, hsa-miR-590-3p, hsa-miR-4758-5p, hsa-miR-374a-3p, hsa-miR-3661, hsa-miR-4735-5p, hsa-miR-329-3p, hsa-miR-548ar-3p, hsa-miR-9500, hsa-miR-335-3p, hsa-miR-449b-5p, hsa-miR-8089, hsa-miR-4802-3p, hsa-miR-6753-5p,
hsa-miR-4767, hsa-miR-19a-5p, hsa-miR-4743-3p, hsa-miR-4747-5p, hsa-miR-155-3p, hsa-miR-3142, hsa-miR-4328, hsa-miR-25-3p, hsa-miR-433-3p, hsa-miR-4480, hsa-miR-513a-3p, hsa-miR-3115, hsa-let-7i-5p, hsa-miR-4740-5p, hsa-miR-5589-5p, hsa-miR-1237-5p, hsa-miR-6509-3p, hsa-miR-6866-5p, hsa-miR-4731-3p, hsa-miR-3928-3p, hsa-miR-6840-3p, hsa-miR-1253, hsa-miR-18b-5p, hsa-miR-3121-5p, hsa-miR-548x-5p,
hsa-miR-6081, hsa-miR-4527, hsa-miR-516b-3p, hsa-miR-7703, hsa-miR-1299, hsa-miR-520a-3p, hsa-miR-302d-3p, hsa-miR-6516-3p, hsa-miR-4652-5p, hsa-miR-6857-5p, hsa-miR-5093, hsa-miR-381-3p, hsa-miR-4736, hsa-miR-539-5p, hsa-miR-499a-3p, hsa-miR-4270, hsa-miR-4763-3p, hsa-miR-548ae-3p, hsa-miR-6738-5p, hsa-miR-554, hsa-miR-548aw, hsa-miR-181b-5p, hsa-miR-371b-3p, hsa-miR-548x-3p, hsa-miR-3622b-5p,
hsa-miR-548aj-3p, hsa-miR-1237-3p, hsa-miR-6865-5p, hsa-miR-3183, hsa-miR-6515-3p, hsa-miR-6780a-5p, hsa-miR-548av-5p, hsa-miR-3646, hsa-miR-4537, hsa-miR-762, hsa-miR-3125, hsa-miR-4490, hsa-miR-4276, hsa-miR-6822-5p, hsa-miR-548az-5p, hsa-miR-4505, hsa-miR-1248, hsa-miR-6843-3p, hsa-miR-6741-3p, hsa-miR-429, hsa-miR-4678, hsa-miR-6721-5p, hsa-miR-23c, hsa-miR-6750-5p, hsa-miR-122-5p,
hsa-miR-130a-3p, hsa-miR-1972, hsa-miR-3160-5p, hsa-miR-373-5p, hsa-miR-548an, hsa-miR-4538, hsa-miR-6747-3p, hsa-miR-6818-5p, hsa-miR-3162-5p, hsa-miR-6767-3p, hsa-miR-125a-3p, hsa-miR-655-3p, hsa-miR-7151-3p, hsa-miR-4529-3p, hsa-miR-4667-3p, hsa-miR-3919, hsa-miR-6761-5p, hsa-miR-92b-5p, hsa-miR-6506-5p, hsa-miR-1184
